GO term: brush border
Species: Rattus norvegicus
Database: Gene Ontology annotations
Description: The dense covering of microvilli on the apical surface of an epithelial cell in tissues such as the intestine, kidney, and choroid plexus; the microvilli aid absorption by increasing the surface area of the cell.
Identifier: GO:0005903
Parent terms: is a cluster of actin-based cell projections; part of apical part of cell
Child terms with annotated genes: brush border membrane (83)
Aspect: cellular component
Evidence codes: IBA biological aspect of ancestor; IDA direct assay; IEA electronic annotation; ISO sequence orthology; ISS sequence or structural similarity; NAS non-traceable author statement

Genes annotated directly (28):
- Aqp1 (aquaporin 1): located in, IDA PMID:16133142; IEA; ISO
- Dab1 (DAB adaptor protein 1): located in, IDA PMID:19946030
- Ddr1 (discoidin domain receptor tyrosine kinase 1): located in, IDA PMID:23195037
- Espn (espin): located in, IDA PMID:9763424; ISO
- Gipc1 (GIPC PDZ domain containing family, member 1): located in, IDA PMID:11912251
- Itpr3 (inositol 1,4,5-trisphosphate receptor, type 3): located in, IDA PMID:8288584
- Lct (lactase): located in, IDA PMID:12023280
- Lrp2 (LDL receptor related protein 2): located in, IDA PMID:11912251; ISO
- Mme (membrane metallo-endopeptidase): located in, ISS; IEA; ISO
- Myh9 (myosin, heavy chain 9): located in, IDA PMID:22357915; IEA; ISO
- Myo1a (myosin IA): is active in, IBA | located in, IDA PMID:15138292; NAS PMID:7779104; ISS; IEA; 1 more
- Myo1b (myosin Ib): is active in, IBA | located in, IDA PMID:11546671; IEA; ISO
- Myo1d (myosin ID): located in, IDA (part of intestinal villus) PMID:20089841; IEA; ISO
- Myo7b (myosin VIIb): is active in, IBA | located in, IEA; ISO
- Nppa (natriuretic peptide A): located in, IDA PMID:1372667
- Rapgef4 (Rap guanine nucleotide exchange factor 4): located in, IDA PMID:18495799
- Rgs19 (regulator of G-protein signaling 19): located in, IDA PMID:11912251
- Si (sucrase-isomaltase): located in, IDA PMID:15138292
- Slc23a1 (solute carrier family 23 member 1): located in, IDA PMID:16673096
- Slc2a2 (solute carrier family 2 member 2): is active in, IBA | located in, IDA PMID:12095416; ISO
- Slc34a1 (solute carrier family 34 member 1): is active in, IBA
- Slc34a2 (solute carrier family 34 member 2): is active in, IBA | located in, ISO
- Slc34a3 (solute carrier family 34 member 3): is active in, IBA | located in, ISO
- Slc38a2 (solute carrier family 38, member 2): located in, IDA PMID:20338592
- Slc9a3 (solute carrier family 9 member A3): located in, IDA PMID:11880335
- Snx5 (sorting nexin 5): located in, IDA PMID:23195037
- Tpm3 (tropomyosin 3): located in, IDA (part of enterocyte) PMID:22114352
- Vcl (vinculin): located in, ISS

Genes annotated directly: located in, IEA; ISO (20):
Actn3, Actr3, Add3, Anks4b, Atp6v0a4, Cdhr2, Coro2a, Dnm1l, Enpep, Flii, Flnb, Lctl, Myh11, Myh14, Myo15b, Nherf4, Pdzk1, Prkci, Scin, Ush1c

Genes annotated directly: located in, ISO (35):
- Actb (actin, beta)
- Actn1 (actinin, alpha 1)
- Capza1 (capping actin protein of muscle Z-line subunit alpha 1)
- Capza2 (capping actin protein of muscle Z-line subunit alpha 2)
- Capzb (capping actin protein of muscle Z-line subunit beta)
- Cdhr5 (cadherin-related family member 5)
- Cgn (cingulin)
- Cubn (cubilin)
- Dcxr (dicarbonyl and L-xylulose reductase)
- Diaph1 (diaphanous-related formin 1)
- Eps8 (EGFR pathway substrate 8, signaling adaptor)
- Ezr (ezrin)
- Flna (filamin A)
- Havcr1 (hepatitis A virus cellular receptor 1)
- Lima1 (LIM domain and actin binding 1)
- LOC102551071 (myosin light polypeptide 6-like)
- Myh10 (myosin heavy chain 10)
- Myl12b (myosin light chain 12B)
- Myl6 (myosin light chain 6)
- Myl6l2 (myosin light chain 6 like 2)
- Myo18a (myosin XVIIIa)
- Myo1c (myosin 1C)
- Myo1e (myosin IE)
- Myo5b (myosin Vb)
- Myo6 (myosin VI)
- Plec (plectin)
- Pls1 (plastin 1)
- Prom1 (prominin 1)
- Ralgds (ral guanine nucleotide dissociation stimulator)
- Scart1 (scavenger receptor family member expressed on T-cells 1)
- Slc11a2 (solute carrier family 11 member 2)
- Slc15a1 (solute carrier family 15 member 1)
- Slc5a1 (solute carrier family 5 member 1)
- Soat2 (sterol O-acyltransferase 2)
- Vil1 (villin 1)

Further genes annotated to more specific terms (66):
Plb1, Slc5a2, Shank2, Ca4, Nherf1, Slc7a9, Slc20a2, Slc26a6, Anpep, Slc28a1, Slc28a3, Slc19a1, Ptger3, Slc26a4, Abcb1a, Slc6a14, Aqp7, Npc1l1, Slc46a1, Atp7a, Drd5, Kcnk1, Slc28a2, Slc6a19, Slc75a1,
Atp8b1, Amn, Pld2, Ace2, Slc3a1, Ace, Slc7a11, Slc27a4, Pth1r, Slc22a5, Mttp, Slc6a18, Rapgef3, Itln1, Slc22a12, Slc5a6, Naglt1, Trpm6, Cltrn, B4galt1, Cd36l1, LOC134486712, Hsp90aa1, Pemt, Abcc2,
Cd36, Slc6a20b, Folr1, Gna12, Cybrd1, Hsp90ab1, Pex19, Prkcb, Pik3cb, Slc6a20a, Gna13, Slc26a3, Pcmt1, Abcg2, Slc17a4, Aqp8
